Organism: Danio rerio
Source: FishEnrichr library Anatomy GeneRIF
Set type: genes linked to the term through PubMed papers that mention both

Genes (36):
her1 znf574 dlx3b tal1 irf8 itgb1a her12 pou5f3 myb cyp1a emx3 gja1b cxcl12a foxo3b hey2 apol1 her7 mmp2 eaf1 lbx2 gata1a spi1b fgf4 rap1b ddx39ab
itga5 metap2b mmp9 ahr2 nphs1 her15.2 sae1 aplnra haus3 LOC101885606 dlx4b

Gene list: trunk
